Organism: Mus musculus
Source: Mouse Genome Informatics, Mammalian Phenotype annotations of single-gene genotypes

Genes whose perturbation gives this phenotype (1):
- Fam3b (FAM3 metabolism regulating signaling molecule B): Fam3b<tm1Bkht>/Fam3b<tm1Bkht> PMID:20566664

Phenotype: abnormal insulin clearance
increase or decrease in the rate at which insulin is removed from the blood stream
Identifier: MP:0003839
Parent terms: is a abnormal glucose homeostasis
